# negative regulation of DNA recombination

Organism: Rattus norvegicus
Source: Gene Ontology annotations
Aspect: biological process
Evidence codes: IBA biological aspect of ancestor; IEA electronic annotation; ISO sequence orthology

Any process that stops, prevents, or reduces the frequency, rate or extent of DNA recombination.

Genes annotated directly (7):
- Blm (BLM RecQ like helicase): involved in, IEA; ISO
- Lig3 (DNA ligase 3): acts upstream of or within, ISO
- Msh2 (mutS homolog 2): acts upstream of or within, ISO | involved in, ISO
- Msh3 (mutS homolog 3): involved in, ISO
- Msh6 (mutS homolog 6): acts upstream of or within, ISO | involved in, IEA; ISO
- Rad18 (RAD18 E3 ubiquitin protein ligase): acts upstream of or within, ISO
- Rtel1 (regulator of telomere elongation helicase 1): involved in, IBA; IEA; ISO

Genes annotated directly: involved in, IBA (11):
- H1f4 (H1.4 linker histone, cluster member)
- H1f5 (H1.5 linker histone, cluster member)
- H1f0 (H1.0 linker histone)
- Hils1 (histone linker H1 domain, spermatid-specific 1)
- H1f2 (H1.2 linker histone, cluster member)
- H1f7 (H1.7 linker histone)
- H1f8 (H1.8 linker histone)
- H4f3 (H1.3 linker histone, cluster member)
- H1f6 (H1.6 linker histone, cluster member)
- H1f10 (H1.10 linker histone)
- H1f1 (H1.1 linker histone, cluster member)

Further genes annotated to more specific terms (34):
Klhl15, Senp3, Polq, Csnk2a1, Parpbp, Parp3, Mlh1, Recql5, Radx, Terf2ip, Helb, Rif1, Fignl1, Cgas, Ndfip1, Ankle1, Shld1, Mad2l2, Smchd1, Plk1, Terf2, Kat5, Shld3, Firrm, Ubqln4,
Bcl6, Tp53bp1, Kmt5a, Shld2, Fancb, C1qbp, Fbh1, Abl1, Foxp3

Identifier: GO:0045910
Synonyms: down regulation of DNA recombination; down-regulation of DNA recombination; downregulation of DNA recombination
Parent terms: is a regulation of DNA recombination; is a negative regulation of DNA metabolic process
Regulates: negatively regulates DNA recombination
Child terms with annotated genes: negative regulation of isotype switching (4); negative regulation of mitotic recombination (4); negative regulation of DNA recombination at telomere (2); negative regulation of double-strand break repair via homologous recombination (26)
